Organism: Homo sapiens
Source: Enrichr library ARCHS4 TFs Coexp
Set type: genes whose expression correlates most with the named gene across public RNA-seq samples
Resource: http://amp.pharm.mssm.edu/archs4

Genes (299):
AAR2, ABBA01000934.1, AC000041.10, AC003002.4, AC005786.3, AC006509.7, AC007365.4, AC008427.2, AC016700.6, AC098614.2, ACACA, ADCK2, AFF3, AMD1P4, AP000354.2, AP000580.1, APC2, ARHGEF39, ARID4B, ARK2C, ARL6, ASIC1, ATCAY, B3GNT6, BARHL1,
BRD4, BUD31, C17orf58, C19orf81, C2orf66, CACNA1H, CAMK2N1, CAMKV, CASP10, CBX2, CCDC162P, CCDC50, CCDC91, CCDC92B, CCER2, CDADC1, CDK19, CDK7P1, CDKN1C, CENPS, CEP128, CFAP184, CFAP20DC, CFAP36, CH17-478G19.2,
CIBAR1, CLN3, CNNM2, CNTN2, COX14, CPNE9, CRABP1, CREG2, CROCCP3, CTB-167G5.6, CTC-470C15.1, CTCF, CTD-2372A4.1, CTSLP2, CUTA, CXCL14, DCAF13, DISP3, DMBT1L1, DNALI1, DRD2, DTYMK, DUSP8, EIF1P3, ELAVL4,
EXO5, EXOG, FAAP20, FAM221B, FAM222B, FAXC, FIMP1, FN3KRP, FNDC4, FNDC5, GABRB3, GAREM1, GBX2, GDF11, GMFB, GNAZ, GNG3, GNG4, GPM6A, GPR156, GPR82, GRM2, H3P12, HIC2, HINFP,
HSPA4, HUS1, IGDCC3, IGF2BP2, IGSF21, IL7, INSL4, IPO5P1, JAG1, JAM3, JPT1, KBTBD3, KCNE2, KCTD8, KLHL35, LAGE3, LARGE1, LENG9, LHFPL4, LIN7A, LINC02572, LMOD3, LRP3, LRRC43, LSM11,
LTB4R2, LYPD6B, LYRM2, MAB21L1, MAP6, MARK4, MATCAP2, MDGA2, ME2, MEX3A, MORN4, MOSPD2, MOV10L1, MROH7, MRPS6, MSRB2, MTND2P29, NDST4, NDUFAF8, NDUFB11, NDUFB1P1, NEDD4L, NEDD8, NHLH2, NKRF,
NME7, NPB, NPIPA3, NPIPB1P, NUGGC, OPCML, OR10V3P, OR9Q1, OTUB2, PABPC1L2B, PBX4, PCDH11X, PCDHA13, PCDHB4, PHF24, PHF6, PIAS4, PJVK, POU5F1P6, PPM1N, PRDX2, PRR36, PTF1A, RAB3GAP2, RASSF8,
RBBP6, RBKS, RET, RFX8, RGMB, RGS7, RHBDL3, RIC8B, RIMS3, RNF5P1, ROBO3, RP1-128M12.3, RP1-190J20.2, RP11-112J1.1, RP11-119F7.3, RP11-147I11.1, RP11-179A10.2, RP11-203I16.7, RP11-209M4.1, RP11-20O24.4, RP11-219A15.1, RP11-283C24.2, RP11-325O24.5, RP11-344E13.1, RP11-364M6.1,
RP11-382D8.3, RP11-51F16.9, RP11-553E24.1, RP11-556O9.4, RP11-569D9.5, RP11-57K17.1, RP11-613M5.1, RP11-64D22.1, RP11-73E6.2, RP11-849F2.7, RP11-99A14.1, RP3-408N23.4, RP4-591B8.2, RP4-682E18.1, RP5-1009N12.1, RPL17P2, RPL17P20, RPL21P112, RPL31P52, RPL31P58, RPL37P25, RPL37P6, RPL39P38, RPRML, RPS20P24,
RPS2P1, RPS6P7, RPSAP48, RTN4RL2, RUFY2, RWDD4P1, SAPCD1, SCB-64M4.1, SCHIP1, SCRT1, SH3GL1, SHPRH, SINHCAFP3, SLC2A4, SLC35D4, SLC7A6OS, SLCO3A1, SLITRK1, SMIM45, SNRPB2, SNX18P12, SPATA46, SPHAR, SRGAP3, SRPK2P1,
SS18L2, SUPV3L1, SYNJ2, SYT6, TAC3, TAFA1, TARS3, TBC1D3JP, TEN1-CDK3, TENT2, TEX11, TFDP2, THAP1, TIPE3, TMEM200B, TPH1, TPRKB, TRAPPC2L, TSPAN16, TTC28, TTLL1, TUBB4BP2, TUBBP1, UBE2H, UBE2V1P2,
UCHL1, ULK2, UNC13B, UNCX, UPF3AP2, VPS13B, WASF1, WDR7, WSCD2, ZBTB18, ZBTB46, ZC3H8, ZFTA, ZMYND11, ZNF136, ZNF26, ZNF302, ZNF418, ZNF618, ZNF763, ZNF84, ZNRF1, ZSCAN18, ZSCAN29

Set: PRDM12 human tf ARCHS4 coexpression
